coproporphyrinogen oxidase activity
Canis lupus familiaris, Gene Ontology annotations

Catalysis of the reaction: coproporphyrinogen III + 2 H+ + O2 = 2 CO2 + 2 H2O + protoporphyrinogen IX.

Identifier: GO:0004109
Synonyms: coprogen oxidase activity; coproporphyrinogen-III oxidase activity; coproporphyrinogenase activity
Parent terms: is a oxidoreductase activity, acting on the CH-CH group of donors, oxygen as acceptor
Aspect: molecular function
Evidence codes: IBA biological aspect of ancestor; IEA electronic annotation

Genes annotated directly (2):
- CPOX (coproporphyrinogen oxidase): enables, IEA; IBA
- RSAD1 (radical S-adenosyl methionine domain containing 1): enables, IEA
